Organism: Homo sapiens
Source: Enrichr library Jensen DISEASES
Set type: genes associated with a disease
Resource: http://diseases.jensenlab.org/

Genes (16):
- ADCY8 (adenylate cyclase 8)
- ALDH2 (aldehyde dehydrogenase 2 family member)
- ASB3 (ankyrin repeat and SOCS box containing 3)
- DLG2 (discs large MAGUK scaffold protein 2)
- FRY (FRY microtubule binding protein)
- HDAC9 (histone deacetylase 9)
- IMPA2 (inositol monophosphatase 2)
- MEOX2 (mesenchyme homeobox 2)
- NINJ2 (ninjurin 2)
- PCGF5 (polycomb group ring finger 5)
- PRKCH (protein kinase C eta)
- PUM3 (pumilio RNA binding family member 3)
- SPSB4 (splA/ryanodine receptor domain and SOCS box containing 4)
- SUPT3H (SPT3 homolog, SAGA and STAGA complex component)
- TWIST1 (twist family bHLH transcription factor 1)
- ZFHX3 (zinc finger homeobox 3)

Gene list: Brain infarction
